Organism: Caenorhabditis elegans
Source: Gene Ontology annotations
Aspect: molecular function
Evidence codes: IBA biological aspect of ancestor; IEA electronic annotation

Genes annotated directly: enables, IEA; IBA (6):
D1053.2, dot-1.4, dot-1.1, dot-1.5, dot-1.3, dot-1.2

GO term: histone H3K79 methyltransferase activity
Catalysis of the reaction: S-adenosyl-L-methionine + histone H3 L-lysine (position 79) = S-adenosyl-L-homocysteine + histone H3 N6-methyl-L-lysine (position 79). This reaction is the addition of a methyl group to the lysine residue at position 79 of the histone H3 protein.
Identifier: GO:0031151
Synonyms: histone H3K79 methylase activity; histone lysine N-methyltransferase activity (H3-K79 specific); histone methylase activity (H3-K79 specific); histone methyltransferase activity (H3-K79 specific); histone-H3K79 methyltransferase activity
Parent terms: is a protein-lysine N-methyltransferase activity; is a histone H3 methyltransferase activity
Child terms with annotated genes: histone H3K79 trimethyltransferase activity (5)
